microRNA set: CHRNA6
Species: Homo sapiens
Database: miEAA, miRTarBase mature

microRNAs (5):
hsa-miR-122b-5p, hsa-miR-142-3p, hsa-miR-4474-3p, hsa-miR-644a, hsa-miR-648
